# regulation of hematopoietic stem cell proliferation (GO:1902033)

Organism: Danio rerio
Source: FishEnrichr library GO Biological Process GeneRIF
Set type: genes linked to the term through PubMed papers that mention both

Genes (13):
- cnr2 (cannabinoid receptor 2)
- cxcl8a (C-X-C motif chemokine ligand 8a)
- cyp27b1 (cytochrome P450 family 27 subfamily B member 1)
- ifng1 (interferon gamma 1)
- kri1 (KRI1 homolog)
- lpar2b (lysophosphatidic acid receptor 2b)
- lpar3 (lysophosphatidic acid receptor 3)
- mmp2 (matrix metallopeptidase 2)
- mmp9 (matrix metallopeptidase 9)
- nr3c1 (nuclear receptor subfamily 3, group C, member 1 (glucocorticoid receptor))
- selp (selectin P)
- urb2 (URB2 ribosome biogenesis homolog)
- vdra (vitamin D receptor a)
